Organism: Homo sapiens
Source: Rat Genome Database disease ontology annotations
Evidence codes: ISO sequence orthology

Genes annotated directly (4):
- EZH2 (enhancer of zeste 2 polycomb repressive complex 2 subunit): ISO PMID:27690696
- IL17F (interleukin 17F): treatment, ISO PMID:31281407
- SDHA (succinate dehydrogenase complex flavoprotein subunit A): ISO PMID:22569713
- SERPINE1 (serpin family E member 1): ISO PMID:26419644 | treatment, ISO PMID:26790972

Disease: Peritoneal Adhesions
Pathological processes consisting of the union of the opposing surfaces of a wound or irritated areas in the peritoneum.
Identifier: DOID:9006014
Synonyms: peritoneal adhesion
Parent terms: is a Tissue Adhesions
